ITCH (Homo sapiens): relations recorded in MSigDB transcription factor motif sets

ITCH has its expression controlled by GTF2A1; GTF2A2; HIF1A; IL10; MEIS1; NRF1; POU2F1; SOX9; TGIF1; XBP1.